Relations of Homo sapiens DNASE1L1 in MSigDB transcription factor motif sets, through Pathway Commons

DNASE1L1 has its expression controlled by TCF3.